Organism: Homo sapiens
Source: DisGeNET, all sources
Class: Disease or Syndrome

Score 0.1 to 0.3 (8):
- SKIC3 (SKI3 subunit of superkiller complex)
- EPCAM (epithelial cell adhesion molecule)
- C5 (complement C5)
- ITGA6 (integrin subunit alpha 6)
- ITGB4 (integrin subunit beta 4)
- PLEC (plectin)
- SKIC2 (SKI2 subunit of superkiller complex)
- SMARCD2 (SWI/SNF related BAF chromatin remodeling complex subunit D2)

Score below 0.1, mostly text-mined (5):
IL6, IDO1, MYO5B, PCSK1, FOXP3

Disease: Intractable diarrhea
UMLS: C0743178
